Organism: Mus musculus
Source: Enrichr library KOMP2 Mouse Phenotypes 2022
Set type: genes associated with a phenotype
Resource: https://www.mousephenotype.org/

Genes (19):
Abhd5, Chd1, Cyb561, Daam2, Dnase1l2, Eps8l3, Hipk2, Ide, Insig1, Kat14, Lrrk1, Lyn, Nisch, Setd5, Sirt1, Slc38a10, Smoc1, Spred1, Ttc28

Gene set: Abnormal Maxilla Morphology (MP:0000455)
